# CPEB1 (mouse)

Organism: Mus musculus
Source: Enrichr library TRANSFAC and JASPAR PWMs
Set type: genes with a predicted binding motif of a transcription factor near the promoter
Resource: http://jaspar.genereg.net/html/DOWNLOAD/

Genes (1744):
Or14c41, Rgs4, Oosp3, Cs, Pate7, Rpl10, Adamts14, Or6c215, Usp17ld, Magea2, Tmx2, Chtf18, Clec2i, Rcn2, BC037034, Glrx3, Prmt1, Acaa1a, Lingo2, Larp4b, Tmem40, Potefam3e, Or11h4b, Spin2c, Zfp1008,
Vmn1r254, Cfap36, Ctnna3, Or4c100, Ilkap, Dcbld2, H2bc13, Rps6ka5, Hsp90b1, Fbxw26, Vmn1r257, Lypd8, Btnl1, Luzp4, Stk40, Bpifa3, Tie1, Rnf13, Insig2, C1qtnf1, Isoc2a, Rbms2, Hoxc13, Gykl1, Nlgn3,
Spata20, Or5p69, Atp2b4, Hamp, Bsdc1, Klk1b22, Klk1, Ttn, Mcm5, Gpm6b, Fam170a, Atp5mc1, Ccdc152, Ctnnb1, Gm6760, Cyp2c40, Gm11544, Vmn1r139, Tas2r119, Endog, Cdh18, Pdcl, Rab5b, Mpv17l2, Tmem106b,
BC068281, Vmn2r28, Spsb3, Mical2, Ccdc85a, Mprip, 1700010D01Rik, Lrch2, Nfatc3, Lce3c, Dolpp1, Dctn3, Idi1, Vrk3, 4930563M21Rik, Slc45a3, Or2b7, Vmn1r122, Kctd2, Nlk, Kif4, Pan2, Or4d6, Tas2r109, Or5g27,
Araf, Spopfm2, Sfpq, Arrb2, Fdft1, Hnrnpll, Vmn2r120, Zfp941, Cyp2u1, Hmgn5, Potefam3a, Cox6b2, LOC100503388, Slc25a53, Or5w17, Myoz2, Wdr17, Prpf38a, Or2r3, Or52x1, Gm15091, Cuta, Pate14, Tdpoz2, Vmn2r5,
Sesn1, Cep135, Pacrgl, Hoxa13, Prl5a1, Pak3, Mrgpra9, Gm10413, Flywch2, Map3k3, Vmn1r61, Sprr2k, Arrdc5, Sigmar1, Setd5, Ndufs4, Pglyrp2, Pm20d1, Bhmt, Or5m13b, Otol1, Lman2l, Tbck, Gja8, Vmn2r109,
Cenpq, Ccr3, Fthl17e, Or5h17, Slc14a1, Got1, Gpr85, Cypt12, Krt88, Gm16367, Cntnap5a, Catsper2, Zfp60, Mtfr1l, Or4d10b, Grem2, Etv1, Dnase2b, Spns1, Spata31e3, Vmn1r245, Nrdc, Hpgds, Iqcf1, Vmn1r112,
Vmn2r44, Prkdc, Or8b46, Fetub, Smr2, Mroh8, Scfd2, Or5b106, Nek3, Ube2i, Klhl4, Myoc, BC049715, Vmn1r107, Agpat1, Ces3a, Kctd9, Galt, Mcpt4, Or8i2, AU023871, Ilf2, Cd86, Urm1, Dnajc4,
Or5ac21, Pdcd1, Nudt12, Ppp6r3, Trappc6a, Apol10a, Rnf34, Mylip, Cep192, Bscl2, Bola3, Or6c204, Sertad2, Utp20, Or12e7, Sult6b1, Dusp7, Rlf, Serpina3j, Vmn1r118, Mageb1, Igsf9b, Hdhd5, Rab11b, Ssbp3,
Marcks, Dclk3, Cldn34b3, Med19, Ftdc1, Rfx2, Obox1, Or4c52, Stard5, Tln2, Pabir3, Rbm15, Mlh1, Cog6, Cramp1, Paip2b, Pin1, Or10j7, Per1, Vmn1r135, CYPT10, Smarcal1, Cyp2d40, Cox7b2, Or51e1,
Chfr, Fgd4, Miga2, Prb1c, Commd6, Slc24a5, Bank1, Ghr, Or6k4, Krtap2-21, Or52a20, Gstt3, Stip1, Decr2, Pycr2, Pcdh20, Spata31d1c, Ncam2, Dlg3, Cd320, Vmn1r88, Fut2, Gcnt1, Krtap1-5, Kcnj16,
Semg1, Ralyl, Zfp292, Vmn1r36, Vmn2r12, Mre11a, Defb13, 5031410I06Rik, Osbp, Rgs9, Zfp934, Acvr1c, Bzw2, Qtman, Cyp2a12, Vmn1r120, Mnx1, Pcdhgb5, Slc25a30, Nicn1, Otud1, Vmn1r252, Ctrc, Gm7168, Vmn1r157,
Or7e178, Mdp1, Cldn13, Bloc1s1, 1810014F10RIK, Nbl1, Lipf, Vmn1r42, CYPT9, Obox3, Rassf7, Med7, Catsperz, AW146154, Zfp97, Or51f5, Gsdmc, Gm94, Trim30d, Eci3, Tmem190, Serpina11, Zfp367, Hoxb8, Dtymk,
Cnnm1, Calr4, Blzf1, Atp6v1g3, Il13ra1, Sirt3, Spcs3, Pramel3c, Vbp1, Itgb1bp2, Nt5dc1, Zfp868, Slc41a1, Hspa5, Efcab14, Ufm1, Tdrkh, Fnd3c2, H2bc3, Prss3l, Rnf112, Rgn, Vmn1r256, Ugt1a9, Vmn1r127,
LOC100504323, Or1q1, Sp2, Kcnn3, Zfp808, Aloxe3, Glra4, Cyp21a1, Aldoart1, Cyp2c69, Aadacl4fm5, Ulbp1, Opa3, Or5aq1b, AY358078, Ferry3, Rcn3, Or2at4, Vmn1r159, Fancl, Rtn4, Defa30, Clca4c-ps, Serpina3m, Arid3b,
Gmds, Rhag, Atp8a2, Ube2u, Sult6b2, Or4f56, Kbtbd3, Vmn1r103, Or14a259, H2-M3, Vmn1r125, Ppp2r5d, Spaca5, Gxylt2, Camta1, Hltf, Tagln3, Ccdc89, Dtna, Vmn1r231, Or5b108, Or8c9, Glra1, Nkx3-2, Mrgpra2b,
Hexim1, Fthl17d, Aamp, Ppp1r14bl, Dapk3, Ahsg, Ifna12, Zic5, Kif18a, Ly6g6c, Vmn1r123, Tex38, Zscan26, Lhpp, Slc25a28, Pdia4, Gm5150, Or52d3, Cep20, Trim15, Maged2, 2310022A10Rik, Fam117a, Or2bd2, Mov10l1,
Or5t16, Serpinb3c, Col20a1, Gcm1, Vmn1r238, Or10q12, Xlr3a, Exog, Il1rapl1, Krtap27-1, Vmn1r66, Slc25a25, Areg, Cer1, Krt26, Pkm, Poglut3, Sgo2a, BC117090, Ehd4, Ido1, Arrdc2, Il11ra3, Akr1cl, Lztfl1,
Zup1, Or8u9, Pmf1, Gprc6a, BC030500, Zfp687, Chrm4, Sall4, Rnase2b, Dnajc27, Ankhd1, Vmn1r126, Gm16387, Vmn1r67, Il21, Sp1, Cnot3, Ivd, Ftl1, Shtn1, Sptlc3, Daw1, Fxn, Or8b53, Vkorc1,
NANOGPD, Or52s1, Akap11, Mmab, Aars1, Ins1, Tctn2, Zkscan8, Ubd, Vmn1r142, Nol4, Pwwp2a, Rnf133, Jmjd8, Tex261, Taar8b, Per3, Cyp2c37, Ugt2b5, Zfp37, Or8u10, 4921509C19Rik, Krtap31-1, Plpp1, Or14j10,
Ccdc32, Sbf1, Nlrp4g, Stk26, Or5h22, Or8g28, Tgds, Or4c35, Slc5a4b, Tut1, Vmn1r95, Plscr5, Hnrnpc, Or2b2b, Katnb1, Lpcat3, Pcdhb10, Cyp2c54, Eif2ak3, Dexi, Defb36, Or7a39, Vmn1r50, Pramel3d, Xrcc3,
Zfp648, Lime1, H2-M5, Ptges3l, Slc22a19, Trip10, Noxa1, Fus, Rnaseh1, Coprs, Vmn1r201, Gm10662, Cldn34a, Ppp2r1a, BC049730, Ifi209, Vmn2r62, Esco2, Reck, Ereg, Rln1, Nfe2l1, Praf2, Immt, Col9a1,
Ccdc22, Gla, Eeig1, Or5b122, Gys1, Nqo2, Or5k17, Or1e31, Adam21, Col11a1, Naa60, Wdr89, Amy2a2, Nav2, Golga7, Xpo6, Ffar2, H2bc4, Or10h28, Gfra4, Med24, Fv1, Sulf1, Obp1a, Usp28,
Spag11a, Fcrl2, Marchf3, Ces2b, Zdhhc16, Lrrc26, Fmo13, Dsg1b, Ear3, Or9g3, Prl2a1, Nr1i3, Or5b121, Kcng4, Gm3604, Dnajc5, Vmn1r37, Bloc1s3, Vmn1r195, Rpusd1, Amy2a5, Epha1, Mrps16, Top2b, Lrch4,
Naip2, Bcl6b, Stat2, Vmn1r259, Or5o1, Capzb, Ubald2, Hint2, Prnp, Ccdc77, Unc13c, Vmn1r3, Terb2, Zfp961, Akap13, Usp14, Ap2a1, Or2h1b, Rnd3, G6pc1, Aoah, Tbx3, Kplce, Csn2, Rtl3,
Or8b54, Cyp2d10, Vmn1r131, Map6, Ccl1, H3c6, Hmmr, Or5m8, Srpx, Adam26a, Fancb, Ppox, Or8g35, Brca1, Vnn3, Ptpn18, Ankmy1, Adam11, Rbl1, Or51e2, Rab13, Cldn16, Or52ab2, Lamtor4, Cops3,
Pou3f4, Saxo2, Mageb2, Trdmt1, Rbm10, Vmn1r128, St8sia6, Aggf1, Mettl27, Ggt7, Vmn1r104, H2-M11, Vmn1r111, Actl6a, Mettl16, St3gal5, Svs4, Rabl3, Kcnab2, Vmac, Tmprss13, Cetn3, Nme7, Gm5409, BC094916,
Vmn2r115, Ttc16, Sesn3, Or5m11, Pgp, Sult2a7, Vmn1r100, Insm1, Tmem229b, Prl8a9, Krt81, Bahcc1, Polr3k, Or2l5, Slfn2, Clec4g, Adh7, Gm2663, Marchf1, Hspb6, Ces2a, Nbr1, Eif2ak2, Nhlh2, Scgb2b24,
Tm4sf20, Resf1, Mrgprx1, Vmn2r107, Prmt5, Or2d3, Gldc, Prim1, Klk1b8, Hoxd12, Col6a4, Csta2, Zfp940, Vmn1r247, Cavin3, Adat2, Gfpt2, Zfp976, Dync2h1, Recql, Or5p81, Cyb5a, Or2b4, Papolg, Ifi27l2b,
Sptssb, Snrpn, Cdh20, Tspyl2, Or9s23, Ifit3, C87414, Gvin1, Cd209c, Ms4a5, AU021034, Zbtb5, Cpa6, Zic3, Ube2c, Speer4d, Spatc1l, Ugt1a1, Pttg1ip, Krtap9-21, Chrna6, 6030458C11Rik, Dnmt1, Vmn1r81, Vmn1r24,
Col17a1, Mrpl51, Trim55, Gjd4, Clec2d, Phax, Gm14461, Dnase1, Or6c35, Sftpc, Gpc2, Prss3, Or10q1b, Trim34a, Skint3, Kcne3, Or4f4b, 4933402J07Rik, Cyld, Plekhf1, Or5ak23, Hrg, Speer4a1, Il10ra, Mto1,
Pcdhgb8, Fcrla, Or4a66, Or4f47, Esm1, Zfp748, Slc22a13, Tex9, Hnrnpr, Obox2, Fshb, Cyp2c50, Plcl1, Cyp2b9, Vmn1r255, V1rd19, Stat1, Cyp4f14, Vwa5a, Adnp2, Taf1a, Cd1d2, Scgb1b2, Tomm6, Acot8,
Vmn1r121, Lrrc45, Apol7a, 1700031F05Rik, Cdk2ap2, Hnrnpa1, Gm5087, Cyp3a25, Mkln1, Shc1, Npff, Ankrd49, Defa17, Ear10, Adam33, Vmn1r49, Fdps, Lmntd2, Or2b6, Klhl23, Tmem97, Crebl2, Zfp691, Mrpl38, Or52e4,
Acat1, Rp2, Gm1123, H2ac7, Or51af1, Pcdh18, Gm9, Pask, Vmn1r152, Trnp1, Xlr3b, Ergic2, Tbx22, Ctnnd1, Tomm40, Magt1, Kcne4, Gm5891, Sin3a, Cby2, Tmcc1, Meak7, Fkbp1b, Usp26, Rbm25,
Tpte, Vmn1r11, Mxd4, Gkn3, Tom1, Krt72, Gpr31c, Il25, Vmn1r28, Slc6a5, Slc9b1, Hey1, Vmn1r240, Mndal, Or4k35, Xbp1, Cdh15, Tex24, Vmn2r78, Or5w18, Vmn1r218, Tceal6, Cfap65, Or4c15b, Arl4a,
Psma5-ps, Lrrc61, Tprg1l, 2010106E10Rik, Mrpl44, Acnat1, Alyreffm10, Vmn2r-ps158, Ms4a6d, Zfyve16, Mep1a, Ctf1, Or56a4, Gdap1l1, Snx15, Cks1brt, Arhgap15, Defa27, Tex28, Alg13, Vmn1r124, Pth, Sema6b, Or5an11, Ola1,
Or52z13, Mid2, Ddx60, Spag17, Vmn1r91, Atpaf2, Ppp1r3g, Shkbp1, Or9i16, Cpne9, Kcnc3, Bsph1, Clec4b1, EU599041, Zfp790, Pigk, Nubp2, Vmn1r253, Pdk4, Tmprss11c, Cnih4, Or52ab7, Cdc50c, Or5p76, Atrx,
G3bp1, Ces1c, Sdcbp2, Vmn1r71, Sars2, Hyal6, Troap, Gpld1, Fancf, Fbxo7, Vmn1r246, Or4p18, Or1o11, Rbsn, Bace1, Semp2l1, Zfyve1, Tyw3, Ms4a3, Obox7, Pcnt, Adh6a, Sarnp, Mplkipl1, Or9g8,
Sgk1, Ttc9c, Pdgfc, Vmn1r72, Prr11, H2ap, Spink1, Plxna3, Arx, Nusap1, Or9s18, Rec8, AU018829, Cabs1, Ormdl2, Tas2r143, Ifi44, Vmn2r57, Dhtkd1, Tas2r124, Ly6m, Cdc45, Or52k2, Or11g7, Tph1,
Krtap6-3, BC051665, Or11n2, Vmn1r43, Rab40c, Or5p6, Pdcd5, Slco1b2, Rbbp8, Serpina3c, Fthl17b, Vmn1r114, Stard4, Or4f54, Nkx2-5, Ssx2ip, Ca1, Cacna1i, Or7a36, Rp1, Galp, Shisa5, Col6a5, Slc35a5, Gbp11,
Ott, Cnot1, Ly6a, Slc2a8, Shcbp1, Gm10220, Amy2a3, Vmn1r54, Cacna1g, 4933436I01Rik, Fam47e, Mphosph8, IL1F9, Diaph1, Il11ra2, Pmp22, Zfp287, Magea6, Hnrnpf, Csn1s2b, Pla2g2d, Krtap6-2, Cyp2c68, Gzmf, Il6st,
Pik3cd, Adhfe1, Rpn2, Ung, Bpifb4, Vmn1r209, Myo3a, Defb39, Uba1y, Rtn2, Scmh1, Tcerg1, Pramel28, Or1e19, Cbx5, Dnm2, Tc2n, Or4k36, Or8b41, Slc33a1, Fhl1, Kcnb2, LOC100504232, Ghitm, AI987944,
Dcun1d4, Or8h10, Zcchc17, Herpud1, Or10al5, Zfp1005, Or5p4, Mucl1, Pramel11, Slc2a7, Or5e1, Usp17lc, Hpx, Hmgb1-ps7, Hsd3b3, Shisa7, Atp5me, Sdf2l1, Cyp2ab1, Derl3, Rps6ka2, Or52n4b, Grpel1, Pate11, Magea3,
Cps1, Tmem183a, Entrep3, Trmt10b, Vmn1r155, H2ab1, Ankrd54, Cfap91, Stxbp5, Ear12, Catsperg1, Lrriq3, Cep57, Taar8c, Ufd1, Ambn, Fuca1, Incenp, Pramel55, Nlrp9a, Vmn1r250, Defa3, Ap4m1, Or2a54, Dctpp1,
Nadsyn1, Ext1, Mrps22, Wdr64, Gbf1, Vmn1r8, Zfp449, Kif3b, Or11g27, H2ac15, Ssr3, Mak, Lysmd2, H2ac22, Nap1l4, Mtmr9, Gp6, Trim61, Defa23, Or6c5c, Slc22a29, Or5g23, E2f1, Ugt1a10, Coa6,
Itpr2, Stk38l, Crb1, Ckap5, Cyp24a1, Dusp18, Or6c217, Ensa, Amy1, Slc27a5, Elavl4, Nrl, Wdfy4, Or7g12, Reep2, Morf4l2, Sprr2f, Tas2r121, Slc67a1, Izumo1, Zswim4, Sh3bp2, Ankrd16, Polm, Btg4,
Gm14743, Gm16451, Taar6, 4933412E24Rik, Or8g27, St3gal3, Tas2r138, Vmn1r230, Gm10665, Hcar2, Aadac, Pramel52-ps, Bckdhb, Dennd4a, Vmn1r7, Cyp2j7, Tia1, Zfp992, Gm15127, 1700029H14Rik, Tespa1, Cdca2, Napsa, Cyp2r1, Klra17,
Gm5938, Or4a15, Bglap3, Ncapd2, Ogdh, 2300002M23Rik, Vmn1r244, Tmx3, Nudt21, Ibtk, Kctd7, Gmppb, Bbs4, Ugt2b38, Entrep2, Or5h24-ps1, STRA13, Or13ae2, Tnfrsf9, Vmn1r149, Caskin1, Trp63, Fam72a, Gp2, Ddx41,
Vmn1r138, Vmn1r5, Cdca3, Pkp4, Rab7b, Pdzrn4, Cyp2e1, Leprot, Or5p56, Rgmb, Pdlim5, Or5ak4, Itm2c, Mospd3, Vmn2r104, Or2t6, Sprr2b, Vmn1r2, Exo1, Nanos1, Stk35, Gk, Omt2a, Tasp1, Gm17019,
Or52n20, Or10ak9, Or2av9, BC052040, Tktl2, Or5k16, Tle4, Nat1, Prl2b1, Sh2d4b, Skic3, Il22ra2, Flad1, Or52m2, Mageb5, Or51h5, Or5ak20, Slc28a2, Nherf1, Vmn1r116, Rpa3, Triobp, Rad51ap1, Or10w1, E330034G19Rik,
Or3a1, Zfp143, Nphp4, Rbm4, Drc3, Klhl20, Prr5l, Ppp1r3f, Vmn1r115, Epb41, Zfand4, Chrm1, Rpl39l, Or10j3, Hnrnph2, Ogfod1, Ear2, Or9m1, Gm5591, Or5t17, Pramex1, Acot10, Or14j4, H2bc9, Olfm4,
Ralbp1, Vmn1r151, Gm9758, Lpp, Osbpl9, Or5b111, Tmprss15, Sult1c2, Lzts3, Prl8a6, Prkaca, Gnrhr, Or1e22, Speer4a2, Tas2r122, Tprn, Tesk2, Hgs, Pcx, Mrc1, Rtl9, Cyp2c67, Sult1b1, Itgb1bp1, Cox7b,
Wasf2, Cks1b, Nudt16, Yeats4, Mxd1, Try5, Brsk2, Or7g16, Or4c117, Degs1l, Ppwd1, Enpp4, Zp1, Rcan2, Cavin2, Dact3, Vmn1r236, Abca12, Frmpd4, Ap3m2, Morn4, Arrdc4, Os9, Zfp951, Trat1,
Usp5, Spag5, Spata31, Ces2g, Gnai2, Gm4987, Fam161b, Vmn1r242, Foxn3, Smgc, Hdac8, Vmn1r143, Chit1, Dcaf7, Bmp10, Dcaf11, Cfap47, AW551984, Echdc1, Gm15107, Asf1b, Tdpoz7, Btg3, Or8g54, Or4f14b,
Vmn1r137, Ptger3, Zdhhc12, Eif2b1, Klf9, Or6f1, S100a7l2, Commd10, AU015228, C8g, Chlsn, Gsk3b, Prl8a8, Dnajc5b, Myh8, Srgap2, Fcgbpl1, Fgf17, Zfp711, Wbp11, Ptprf, Gm4736, Vmn2r59, Sqor, Armcx4,
Khsrp, 4930433I11Rik, Mrps2, Tas2r120, Zcchc12, Tmem17, Uimc1, Gm14151, Tmem236, Igfbp7, Chn1, Sft2d3, Nr2f2, Spag1, Gm4567, Or6n1, Vmn1r235, Tgtp2, Or5p68, Rfc3, Eif3e, Prpf19, Tars2, Hykk, Kdg4,
Ppp1r7, Clec2m, Vmn1r166, BC021785, Tgif2lx1, Cfap43, Loxhd1, Or10j27, Ccnb2, Mptx1, H2bc22, Slco3a1, Cenatac, Naaa, Rhbdd1, Hdgfl2, Vmn1r186, Eola1, C2cd3, Ak2, Lrrc4c, Elk1, Ccdc175, Cct8, Etl4,
Acyp1, H2bc7, Rab26, Omt2b, Zfp869, Alg9, Agfg2, Gm10439, Or10ab5, Krt86, Zdhhc5, Kdm3b, Ear1, Mecp2, Pnma3, Tmem256, Hacl2, Setd3, Retnla, Cyp2j8, Defa31, Utp23, S100a8, Cntnap5b, Pnrc1,
Slc16a14, Golph3l, Or10u3, Vmn1r163, Or4p22, Vmn1r160, Nfatc2ip, H2-T10, Slc10a6, Cyp20a1, Zfp882, Tnpo2, Ceacam2, H2al3, Ccdc17, Psd3, Wnt3, Or9i1b, Ticrr, Gm10670, Itprid1, Naglu, Camk4, Tnrc6b, Rpap1,
Or4k77, Sprr2d, Adamts8, Derl2, Vmn2r117, Vmn1r68, Bend6, Hmgcs1, Hsd17b12, Wsb1, Cyp2c38, Obox5, Serpinb9c, Or51b4, Cldn23, Vmn1r75, Fryl, Tom1l2, Rab33a, Nr5a2, Or8g19, Plscr1l1, H2-M9, Ctag2, Slc25a42,
Fthl17c, Gata6, Vmn1r233, LOC100502831, Rab10, Or5b101, Rhox10, Ddt, Arid4a, Nap1l1, Rnf5, Pate13, Nudt2, Prpsap2, Amy2a4, Kif24, H3c7, Oxgr1, Myl1, Trim60, Or9i2, Prdm8, Rtel1, Ces1b, Msh2,
Lratd1, Zfp352, Commd4, Tsga8, Rab4b, Spmip7, Cyp3a44, Tango6, Mettl28, Tes, Lce3b, Bpifa5, Il11ra1, Gm15455, Lmnb2, Spmap2, Grk6, Cdipt, Ly6c1, Sytl4, Eqtn, Or51aa2, 1700029F12Rik, Oosp2, Pdxp,
Rtraf, Vmn2r60, Sf3b2, Vmn1r93, Mcm10, Pdha2, Cox16, Zfyve19, Hnrnpul1, Efna3, Kifc5b, Or5w22, Or51b6, Afap1, Snrnp40, Pabpn1, Dlx3, Cdcp3, Cdkn3, Mid1, Pwp1, Nsdhl, Ccn6, Gabrg3, Brf2,
Yipf4, H3c4, H2-M1, Cables2, Lancl2, Try10, Smr3a, Zkscan17, Pdcd2l, Or4k41, Rnf6, Gpr75, Mrps12, Slc39a1, Krtap31-3, Prex2, Pip, Tas2r125, Serinc4, Dgka, Or6z7, Sertad3, Vwc2, Pramel48, Or10x4,
Fpr-rs6, Ms4a4c, Pde1a, Gtf2e2, Stmn2, Or12k8, Cenpk, Vmn1r26, Clec10a, Mrgpra2a, Fthl17f, Or8h9, Hspb3, LOC664987, Or2t49, Ruvbl2, Ccser2, Cdhr1, Prkacb, Klra2, Gm15080, Vmn1r130, BC030307, Syt16, Zfyve21,
Arid5a, Uhrf1, Npc1, H3c3, Lce1g, Or9k2, Or8b3, Or10q3, Cyp2c55, Ces3b, Rdh9, Vmn1r52, Oas1a, Mon1b, Vmn1r4, Sufu, H3c8, H1f5, Vmn1r48, Lrrc56, Pabir2, Xlr3c, Mrap2, Gm15085, Or14a258,
Pramel17, Or1e1c, Ifit3b, Eno1b, Drc7, Ppm1b, Mrgprx2, Akr1c6, Pramel57, Atf6b, Or1o4, Vmn1r79, Adam24, Gm12695, Gng10, Eri1, Ska2, Tcaf2, H2-M10.5, Pou5f1, Srf, Sfmbt2, Ak4, Bmal1, Pogz,
Or8g37, 2210408I21Rik, Vmn1r158, Syna, Speer4e1, Pcdh15, AF366264, Or6c216, Trim10, Brip1, Krtap6-5, Or5d39, Pate12, Rbpms2, Zfp300, H3c10, Mettl15, Col6a6, Or8k41, Slc14a2, Vmn1r258, Cacna1f, Defb7, Copz1, Muc19,
Aadacl2fm2, Ccr5, Ovch2, Tdo2, Zbtb3, Arfgap2, Hmg20a, Vmn1r248, Gm5622, Cdh11, Pate8, H2ax, Plekha6, Slc22a7, Tmbim7, Uqcc6, Ap1s2, Or8k37, Gm6222, Vmn1r94, Pnpo, Zfp735, Cypt4, V1rd18, Dgkb,
Aste1, Zeb2, Pcdhgc4, Nono, Immp1l, Map4, Vmn1r180, Or2w2, Cysltr2, Basp1, Mmp28, Tubb4b, Rnf44, Angel1, Olig2, Vmn1r165, 3300002I08Rik, BY080835, Zfp106
